Organism: Drosophila melanogaster
Source: Gene Ontology annotations
Aspect: biological process
Evidence codes: IBA biological aspect of ancestor; IGI genetic interaction; IMP mutant phenotype

Genes annotated directly (24):
- sha (shavenoid): involved in, IMP PMID:16322503; IBA
- dsh (dishevelled): involved in, IGI with ck PMID:11301004; IGI with fz PMID:11301004; IGI with Rok PMID:11301004; IGI with zip PMID:11301004; 1 more
- Rho1 (Rho1): involved in, IGI with fz PMID:11301004; IMP PMID:19576201
- Nost (Nostrin): involved in, IGI with Cip4 PMID:25413347
- vri (vrille): involved in, IMP PMID:12835382
- Rok (Rho kinase): involved in, IGI with dsh PMID:11301004; IGI with fz PMID:11301004; IMP PMID:11301004
- flr (flare): involved in, IMP PMID:17565945
- zip (zipper): involved in, IGI with dsh PMID:11301004; IGI with fz PMID:11301004
- fz (frizzled): involved in, IGI with ck PMID:11301004; IGI with sqh PMID:11301004; IGI with Rho1 PMID:11301004; IGI with Rok PMID:11301004; 1 more
- f (forked): involved in, IMP PMID:15917291
- mwh (multiple wing hairs): involved in, IMP PMID:11526084; IMP PMID:18723886; IMP PMID:25207969
- cmb (combover): involved in, IGI with mwh PMID:25207969
- ck (crinkled): involved in, IGI with dsh PMID:11301004; IGI with fz PMID:11301004; IGI with spen PMID:15596016
- qua (quail): involved in, IMP PMID:15917291
- trc (tricornered): involved in, IMP PMID:11526084; IMP PMID:15591127
- sn (singed): involved in, IMP PMID:15917291
- Cip4 (Cdc42-interacting protein 4): involved in, IMP PMID:19716703; IMP PMID:25413347
- fw (furrowed): involved in, IMP PMID:23973164
- ATP6AP2 (ATPase H+ transporting accessory protein 2): involved in, IMP PMID:20579879; IMP PMID:20579883
- Rap1 (Rap1 GTPase): involved in, IMP PMID:19576205
- sqh (spaghetti squash): involved in, IGI with fz PMID:11301004
- Mbs (Myosin binding subunit): involved in, IGI with dsh PMID:15075368
- tow (target of wingless): involved in, IMP PMID:17409077
- fry (furry): involved in, IGI with trc PMID:15591127

Further genes annotated to more specific terms (24):
- app (approximated)
- Cdc42 (Cell division cycle 42)
- cora (coracle)
- dgo (diego)
- ds (dachsous)
- fj (four-jointed)
- frtz (fritz)
- ft (fat)
- Galphao (G protein alpha subunit o)
- Gli (Gliotactin)
- in (inturned)
- LIMK1 (LIM domain kinase 1)
- Mtl (Mig-2-like)
- par-1 (par-1)
- Pgcl (Pepsinogen C-like)
- pk (prickle)
- Rac1 (Rac1)
- Rbsn-5 (Rabenosyn-5)
- scrib (scribble)
- SMC3 (Structural maintenance of chromosomes 3)
- spen (split ends)
- stan (starry night)
- tsr (twinstar)
- Vang (Van Gogh)

GO term: imaginal disc-derived wing hair organization
A process that is carried out at the cellular level that results in the assembly, arrangement of constituent parts, or disassembly of an imaginal disc-derived wing hair. A wing hair is an actin-rich, polarized, non-sensory apical projection that protrudes from each of the approximately 30,000 wing epithelial cells. An example of this is found in Drosophila melanogaster.
Identifier: GO:0035317
Synonyms: wing hair organisation; wing trichome organization and biogenesis
Parent terms: is a non-sensory hair organization; part of imaginal disc-derived wing morphogenesis
Child terms with annotated genes: establishment of imaginal disc-derived wing hair orientation (25); imaginal disc-derived wing hair outgrowth (1); maintenance of imaginal disc-derived wing hair orientation (3)
